Gene set: athletic
Species: Homo sapiens
Database: Harmonizome dataset GeneRIF Biological Term Annotations
Set type: biological term
Association: gene-biological term associations from literature-supported statements describing functions of genes
Measurement: association by literature curation

Genes (13):
PPARGC1A, MTHFR, FTO, GNB3, CNBP, NR3C1, ACE, NOS3, ACSL1, ACTN3, AMPD1, ADRB2, PPARD
